Structure: Malpighian tubule tip cell
Species: Drosophila melanogaster
Database: Alliance of Genome Resources curated wild-type expression
Description: Cell at the distal tip of each Malpighian tubule. It is involved in tube elongation in embryogenesis by stimulating cell proliferation in neighboring cells and in positioning the tubules.
Identifier: FBbt:00005795
Parent terms: is a specialized Malpighian tubule cell
Child terms with annotated genes: larval Malpighian tubule tip cell (1); embryonic Malpighian tubule tip cell (19)

Genes expressed here (5):
- svp (seven up): (embryonic stage 12, RNA in situ) PMID:9637680; (embryonic stage 15, RNA in situ) PMID:9637680; 6 more
- rho (rhomboid): (embryonic stage, RNA in situ) PMID:9637680
- ct (cut): (embryonic stage, in situ reporter) PMID:7789769
- S (Star): (embryonic stage, in situ reporter) PMID:9637680
- ase (asense): (embryonic stage, in situ reporter) PMID:11861476

Further genes annotated to more specific terms (19):
- apt (apontic)
- blot (bloated tubules)
- CG12268 (uncharacterized protein)
- CG3168 (uncharacterized protein)
- CG33080 (uncharacterized protein)
- CG42673 (uncharacterized protein)
- CG4702 (uncharacterized protein)
- CG5504 (uncharacterized protein)
- Delta (delta)
- dsx-c73A (doublesex cognate 73A)
- knrl (knirps-like)
- Kr (Kruppel)
- lqfR (liquid facets-Related)
- NaPi-T (Na[+]-dependent inorganic phosphate cotransporter)
- Ptx1 (Ptx1)
- RhoGEF64C (Rho guanine nucleotide exchange factor at 64C)
- Scp2 (Sarcoplasmic calcium-binding protein 2)
- sgl (sugarless)
- uzip (unzipped)
